Organism: Homo sapiens
Source: Harmonizome dataset CTD Gene-Disease Associations
Set type: disease
Association: gene-disease associations by manual literature curation
Measurement: association by literature curation

Genes (36):
IL6 BAX FOS CASP3 JUN TNF BCL2 IL1B VCAM1 TGFB1 MAP2K1 HMOX1 S100A4 RELA CASP8 TP53 CAT NFKBIA FAS IL1A BAD PARP1 DDIT3 IFNG TNFSF10
CASP9 CDKN1A ICAM1 TIMP1 CASP7 PDLIM7 NQO1 ATF4 VEGFA CCND1 SOD2

Gene list: Photophobia
Excessive sensitivity to light with the sensation of discomfort or pain in the eyes due to exposure to bright light. (Human Phenotype Ontology, HP_0000613)
Link: http://ctdbase.org/detail.go?type=disease&acc=MESH:D020795
